microRNA: cfa-miR-219-3p
Species: Canis lupus familiaris
Database: miRDB v6.0
Method: targets predicted by MirTarget, scored from 50 to 100; a score above 80 is most likely real

Predicted targets, score 80 to 90 (18):
- TECRL (trans-2,3-enoyl-CoA reductase like)
- CTSO (cathepsin O)
- SESN3 (sestrin 3)
- UNC13C (unc-13 homolog C)
- MAP3K7 (mitogen-activated protein kinase kinase kinase 7)
- DHX57 (DExH-box helicase 57)
- ANKIB1 (ankyrin repeat and IBR domain containing 1)
- RIPOR2 (RHO family interacting cell polarization regulator 2)
- PRKD3 (protein kinase D3)
- TSNAX (translin associated factor X)
- PPFIA1 (PTPRF interacting protein alpha 1)
- EYA1 (EYA transcriptional coactivator and phosphatase 1)
- TYW5 (tRNA-yW synthesizing protein 5)
- DIDO1 (death inducer-obliterator 1)
- CRADD (CASP2 and RIPK1 domain containing adaptor with death domain)
- ZNF623 (zinc finger protein 623)
- HGF (hepatocyte growth factor)
- MAP3K5 (mitogen-activated protein kinase kinase kinase 5)

Predicted targets, score 90 to 100 (5):
- HLTF (helicase like transcription factor)
- C11H5orf24 (chromosome 11 C5orf24 homolog)
- ADGRG7 (adhesion G protein-coupled receptor G7)
- SEPHS1 (selenophosphate synthetase 1)
- PPP1R2 (protein phosphatase 1 regulatory inhibitor subunit 2)

Transcript models since retired from RefSeq, score 80 or more (39):
XM_014109300, XM_014109627, XM_014114958, XM_844926, XM_014109299, XM_005622217, XM_005638039, XM_005633958, XM_848788, XM_005638040, XM_014114753, XM_014114488, XM_014118936, XM_014107007, XM_544689, XM_014109626, XM_005640088, XM_845600, XM_005628505, XM_014111009, XM_014122200, XM_014109628, XM_545369, XM_005630339, XM_014114493,
XM_005640086, XM_005619930, XM_538266, XM_014119612, XM_014114500, XM_005628506, XM_014114959, XM_014111338, XM_014114489, XM_014118433, XM_014109304, XM_014114504, XM_005622216, XM_014109042
